Organism: Homo sapiens
Source: Probes & Drugs

Targets (11):
- KMT2A (lysine methyltransferase 2A): biochemical pActivity 4.45
- RECQL (RecQ like helicase): biochemical pActivity 4.6
- RORC (RAR related orphan receptor C): biochemical pActivity 4.97
- S1PR1 (sphingosine-1-phosphate receptor 1): biochemical pActivity 5.51
- HTT (huntingtin): biochemical pActivity 5.3
- RAD52 (RAD52 DNA repair protein): biochemical pActivity 5.07
- PAX8 (paired box 8): cellular pActivity 6.06
- MAPT (microtubule associated protein tau): biochemical pActivity 4.55
- POLB (DNA polymerase beta): biochemical pActivity 4.85
- MEN1 (menin 1): biochemical pActivity 4.5
- KDM4E (lysine demethylase 4E): biochemical pActivity 4.65

Compound: PINAFIDE
